piRNA-mediated gene silencing by mRNA destabilization
Dictyostelium discoideum, Gene Ontology annotations

A cytoplasmic post-transcriptional gene silencing pathway in which piRNAs direct the cleavage of target mRNAs. The target mRNA, often transcribed from a transposable element, is destabilized by the activity of a PIWI class endonuclease within the piRNA-induced silencing complex. This may also be accompanied by mRNA deadenylation and decapping.

Identifier: GO:0140991
Parent terms: is a regulatory ncRNA-mediated post-transcriptional gene silencing; is a mRNA destabilization
Aspect: biological process
Evidence codes: IEA electronic annotation

Genes annotated directly (1):
- agnC (argonaut-like protein): involved in, IEA
